Set: fatty acid synthase activity
Species: Homo sapiens
Database: Harmonizome dataset GO Molecular Function Annotations 2015
Description: Catalysis of the reaction: acetyl-CoA + n malonyl-CoA + 2n NADPH + 2n H+ = long-chain fatty acid + n+1 CoA + n CO2 + 2n NADP+. (Gene Ontology, GO_0004312)
Link: http://amigo.geneontology.org/amigo/term/GO:0004312
Set type: molecular function

Genes (7):
- MCAT (malonyl-CoA-acyl carrier protein transacylase)
- OLAH (oleoyl-ACP hydrolase)
- ELOVL2 (ELOVL fatty acid elongase 2)
- ELOVL1 (ELOVL fatty acid elongase 1)
- ELOVL5 (ELOVL fatty acid elongase 5)
- OXSM (3-oxoacyl-ACP synthase, mitochondrial)
- FASN (fatty acid synthase)
